Organism: Rattus norvegicus
Source: Rat Genome Database disease ontology annotations
Evidence codes: ISO sequence orthology

Genes annotated directly (2):
- Ap4m1 (adaptor related protein complex 4 subunit mu 1): ISO from CTD; ISO from OMIM; ISO from ClinVar PMID:16199547
- Ap4e1 (adaptor related protein complex 4 subunit epsilon 1): ISO from ClinVar PMID:25741868

Disease: hereditary spastic paraplegia 50
A hereditary spastic paraplegia that has material basis in mutation in the AP4M1 gene on chromosome 7q22.1.
Identifier: DOID:0110802
Synonyms: adaptor protein complex 4 deficiency; AP-4-associated hereditary spastic paraplegia; AP-4 deficiency syndrome; autosomal recessive spastic paraplegia 50; SPG50
Parent terms: is a autosomal recessive disease; is a spastic quadriplegic cerebral palsy; is a hereditary spastic paraplegia
